Transcription factor: ARX (aristaless related homeobox)
Species: Homo sapiens
Database: ChEA3 tissue library, lung
Content: genes co-expressed with the factor in samples of this tissue

Co-expressed genes (300):
AP003385.2, CTBP2P6, RP11-815I22.1, SSU72P1, AC144838.2, RP3-466I7.1, AC010894.4, NUTF2P8, RP11-640N20.1, AC068724.1, RP1-161C16.1, RPL23AP90, AHCYP5, CH507-236L23.2, CH507-338C24.2, RPS3AP4, RP11-101K23.1, RPL5P6, CTD-2158P22.4, CTBP2P4, RP11-419N10.5, AC007395.4, RP11-263C16.2, PRPF38AP2, SCB-64M4.1,
ST13P21, PABPC1P10, DDX50P2, RPL17P25, RBBP4P4, NPM1P17, PES1P1, HLA-T, TBC1D3JP, CCT7P1, ERICH5, TIMM9P2, AC009022.1, SUMO2P3, LSP1P3, UBA52P5, RP11-170N16.1, RHPN2, ZNF807P, KCNIP4, RP1-249H1.3, RPL30P7, RPL7AP26, SLC23A1, ARSL,
HNRNPCP7, SEPTIN7P8, HMGB1P19, RP11-232L2.1, RPL5P25, RP11-16E18.1, GPX2, TRAJ49, RP11-302B13.1, CTC-308K20.4, RBBP4P5, AC079807.3, SLC27A2, TOX4P1, ZNF30, RBPJP6, WARS1P1, DNAJC12, H3P12, GABRB3, RPL21P13, PARP4P3, GCNT3, SNRPCP3, GPI,
CPLX2, COQ8B, RP11-1217F2.22, OTUD5, ATP2A2, SRC, CEACAM1, PIGY, KLHDC7A, CTD-2561J22.1, RSL24D1P9, TRAJ45, BATF3, PGD, TSKU, RPL21P67, GGT1, LGR4, AC079248.1, AKR1C3, RP1-159A19.3, HCN2, BTF3P10, RP11-646I19.1, RP11-106J23.1,
MAT1A, TUBB3P1, AKR1B10, AC002056.3, TRBV25-1, UBQLN2, KRT83, RETNLB, RP11-129B9.2, SCARB1, ARHGAP39, NXPH1, SQSTM1, PRR15, RUNDC1, RP11-342M1.7, AC069282.6, RPL23AP48, TTLL6, GRAMD1A, DOK4, CA12, DDRGK1, FA2H, C2orf72,
TRBJ1-2, PIGO, UGDH, RPS2P2, MISP, TMEM184A, GNRHR2P1, RAP1GAP, HS3ST6, UNC93B3, MAP7, PRYP1, MAPRE3, RP11-618I10.1, CTD-2134P3.2, SLC45A4, RP13-977J11.5, RP11-718L23.1, RPL12P27, CNOT11, PPM1H, UGT2A2, RP11-1252D15.1, SEMA4G, CD99L2,
RP11-193H5.7, SRSF1P1, SLC51B, APOH, PSEN2, G6PD, GSK3A, LHX8, VWA7, KRT81, CCNO, KCNMB2, HKDC1, GHRH, STIP1P3, PDIA4, VSTM2L, RNFT1P3, RP11-58A11.2, RAB10, HNF1A, RP1-140J1.4, CNNM1, RP11-35N6.6, RP11-766H1.1,
CH507-42P11.8, LINGO2, FOXJ1, KCNH3, RAB9A, RASL10A, TRGJ1, TRGJ2, DRC5, F7, CTC-398G3.6, SEC23B, TM4SF20, IQSEC2, PRMT9, SEPHS2, ATP6V0CP2, AMIGO2, SLC3A2, BCO1, TRBJ1-3, BAAT, MAGEB1, KLHL1, PCDHAC2,
EIF4HP1, AKAIN1, PIM2, CFAP119, CSGALNACT1, RP11-963H1.1, CCR7, ALDH3B1, RPS5P2, ELF3, AIFM2, CLDN3, NR0B1, HAVCR1, DNAJC22, GSR, HDGFP1, CCDC74B, RP11-496I2.5, MAPK4, RP11-757O6.6, RPS15AP1, MIS12, SPEF1, CNTN1,
SMOC1, PPP2R2C, EPDR1, SNRPCP4, SPSB2, TRDJ2, SYN1, MS4A8, EPHX1, RFTN1P1, MAFK, PJVK, TRIM16, GMPPB, DDC, KIAA1549, PMCHL2, KIF21A, SRXN1, GRIP1, PRL, MYL6P1, RBCK1, GBE1, SPATA18,
LRRC23, SLC38A10, AC008810.1, AL135745.1, ZEB2P1, TVP23C-CDRT4, VN1R48P, SLC16A5, AC109829.2, RP1-273G13.1, NRCAM, ZNF502, AC145141.1, GTPBP6, IGFBP1, SLC13A3, SPRN, EIF1P7, ANXA4, RPSAP18, RP11-306K13.1, CDR2L, SELENOS, STOX1, CFAP90,
NQO1, CFAP73, LRRC46, CTD-2560C21.1, RP11-220I1.4, FAM107B, STK24P1, IL2RA, PAK4, HEXIM1, CD164L2, RP13-88F20.1, AMBN, FBXW10, SYVN1, TRIM16L, RP11-385J1.3, SLC46A1, RP11-655G22.2, C5, LGALS14, PLCD3, BTF3P4, CCDC40, CTD-2036J7.1
